Organism: Homo sapiens
Source: Harmonizome dataset HMDB Metabolites of Enzymes
Set type: metabolite
Association: protein-metabolite associations by manual literature curation
Measurement: association by literature curation

Genes (34):
APOB, CD36, PNLIPRP1, PNPLA3, DGAT1, LIPF, CEL, MOGAT2, MOGAT3, MTTP, CPT2, APOA1, LIPG, LIPC, LPL, P4HB, CETP, PLB1, APOE, CES1, APOA5, LIPA, DGAT2, MOGAT1, PNLIPRP2,
APOC3, APOA4, PNLIP, LIPE, PNPLA4, SLC27A1, CPT1A, MGLL, CPT1B

Gene list: TG(24:1(15Z)/22:1(13Z)/22:5(7Z,10Z,13Z,16Z,19Z))
Link: http://www.hmdb.ca/metabolites/HMDB52138
